Disease: multiple endocrine neoplasia
Species: Homo sapiens
Database: Rat Genome Database disease ontology annotations
Description: A syndrome that is characterized by tumors in at least two endocrine glands.
Identifier: DOID:3125
Synonyms: ENDOCRINE NEOPLASIA; familial endocrine adenomatoses; familial endocrine adenomatosis; multiple endocrine adenomatoses; multiple endocrine adenomatosis; multiple endocrine adenopathies
Parent terms: is a Multiple Primary Neoplasms; is a Hereditary Neoplastic Syndromes; is a Endocrine Gland Neoplasms
Child terms with annotated genes: multiple endocrine neoplasia type 2A (5); multiple endocrine neoplasia type 4 (1); multiple endocrine neoplasia type 2B (1); multiple endocrine neoplasia type 1 (6)
Evidence codes: EXP inferred from experiment; IAGP association of genotype and phenotype; ISO sequence orthology

Genes annotated directly (6):
- CDKN1B (cyclin dependent kinase inhibitor 1B): ISO PMID:12036912; ISO PMID:17030811 | susceptibility, ISO PMID:17030811
- GHRL (ghrelin and obestatin prepropeptide): ISO PMID:26512025
- GHSR (growth hormone secretagogue receptor): ISO PMID:26512025
- MEN1 (menin 1): IAGP from ClinVar; IAGP from ClinVar PMID:10090472; IAGP from ClinVar PMID:10576763; 19 more
- RET (ret proto-oncogene): EXP from CTD PMID:17664273; IAGP from ClinVar; IAGP from ClinVar PMID:10235148; 12 more
- STK11 (serine/threonine kinase 11): IAGP from ClinVar PMID:25741868

Further genes annotated to more specific terms (7):
CDC73, ESR2, FGF2, NTRK1, PLCG1, PRLR, SDHA
